IRAK1 (interleukin 1 receptor associated kinase 1)
Homo sapiens, KEA3, The Kinase Library library

Content: substrates predicted from peptide-array kinase motifs

Predicted substrates (834):
AATF ABCA1 ACIN1 ACTA1 ACTA2 ACTC1 ACTG2 ACTN1 ACTN2 ACTN4 ACVR1B ADAR ADD1 ADD2 ADGRB3 ADRA1A ADRA2C AFAP1L2 AFDN AGO2 AGTPBP1 AGTR1 AHR AIMP2 AKAP13
AKAP6 AKT1 AMPD3 ANAPC1 ANK1 ANK3 ANKRD11 ANO6 ANXA2 APBA2 APC APH1A APOBEC3G APP ARAP1 ARAP3 ARHGAP15 ARHGAP19 ARHGAP22 ARHGAP29 ARHGAP35 ARHGAP39 ARHGAP6 ARHGEF11 ARHGEF2
ARHGEF28 ARL3 ARMC1 ARMCX3 ARPC1B ARPC5 ARPIN ARPIN-AP3S2 ATAD2 ATM ATP1A1 ATP2A1 ATP2A2 ATP2A3 ATP7A ATP8B4 ATRIP BAZ2A BCAS3 BCL2L11 BET1 BIN2 BLVRA BMPER BMX
BNIP3 BNIP3L BOK BPTF BRAF BRPF1 BTN3A3 BUB1 C2CD2 C2CD2L CA14 CACNA2D4 CACYBP CAD CADPS CALCOCO2 CAMK2A CAMK2G CAMSAP2 CAPN13 CARD11 CARHSP1 CARMIL2 CASP9 CASR
CAV1 CBR1 CBX4 CCAR1 CCDC91 CCKBR CCM2L CCND1 CCR5 CCR7 CCT4 CCT7 CD5 CDC25C CDC27 CDC42BPA CDC7 CDCA2 CDK16 CDK17 CDK18 CDK6 CDKN2A CDR2L CENPF
CENPL CEP128 CEP131 CEP170 CEP170B CFTR CHCHD3 CHERP CHP1 CHRM2 CIT CLDN18 CLIP1 CLK2 CLMP CLSPN CLTA CNR1 CNST CNTRL COIL COL17A1 COPA COPS5 COPS6
CPAP CPSF7 CRACDL CREB1 CREBBP CRK CRYBG1 CSNK1D CTCF CTNNB1 CTNND1 CUL4B CXCR4 CXXC5 CYP1B1 CYSLTR1 DACT1 DAPP1 DDX39A DDX5 DENND4A DEPDC1B DEPTOR DFFA DHX36
DLG5 DLGAP1 DMXL1 DNAH3 DNAJC8 DNMBP DNTTIP2 DOCK2 DOCK5 DOCK6 DOCK7 DOK1 DOK3 DPYSL2 DPYSL5 DSP DUSP10 DUSP11 DUSP16 DUSP8 DYRK3 EEF2 EEPD1 EIF2AK1 EIF3B
EIF3C EIF3CL ELAVL1 ELMO2 EPB41 EPB41L2 EPRS1 EPS8 ERBB2 ERCC6 ERN1 ERRFI1 ESPL1 ESYT1 ETS2 EVI2B EVPL EXPH5 EZHIP F2R FAM114A2 FAM53B FAM53C FARP1 FERMT3
FEZ2 FGD4 FGD5 FGF2 FGR FHOD3 FILIP1L FLNA FN1 FOXO1 FOXO3 FUBP3 FUT8 FXYD1 FYN G6PD GABRB3 GCLM GIT1 GIT2 GLCCI1 GLI2 GLI3 GLO1 GLUL
GMIP GNAQ GOLGA4 GPATCH8 GPR15 GPR161 GPR183 GPR37L1 GRIPAP1 GSK3A GSK3B GSTP1 GTF3C1 GTF3C2 H2BC10 H2BC12 H2BC12L H2BC13 H2BC14 H2BC15 H2BC18 H2BC21 H2BC26 H2BC4 H2BC5
H2BC6 H2BC7 H2BC8 H2BC9 HASPIN HCAR2 HCAR3 HDAC6 HEG1 HELLS HID1 HIF1A HIPK2 HIRIP3 HMGCR HMOX1 HNF4A HNRNPC HNRNPCL1 HNRNPCL3 HNRNPCL4 HOMER3 HOXC10 HPS5 HSP90AA1
HSP90AB1 HSP90B1 HTT HUWE1 HYCC2 IBTK ICAM3 ICE2 IDH1 IDH2 IKZF1 IKZF3 IKZF4 IL2RA IL9R INCENP IQSEC1 IRS1 IRS2 IRS4 ITGB3BP ITPR1 ITPR2 ITPR3 ITPRID2
JARID2 JCAD JPH1 KALRN KCMF1 KCNAB1 KCNAB2 KCNB2 KCNJ1 KCNJ2 KCNK18 KCNK2 KCNK3 KDM3B KIF13B KIF14 KIF16B KIF19 KIF4A KLC2 KLF12 KLF13 KLF16 KLF2 KLF4
KMT2A KMT2C KNL1 KPNB1 KRT18 KSR1 L3MBTL3 LAD1 LAMTOR4 LAT2 LATS1 LATS2 LCMT1 LILRB1 LILRB2 LIMA1 LIMD1 LIME1 LIMK1 LIMK2 LMNA LMO7 LNPEP LNX1 LPAR1
LSM2 LTF LTV1 LUZP1 LY75 LYN LYST MAD2L1 MADD MAGEC1 MALL MAP1B MAP1LC3C MAP2K4 MAP3K2 MAP3K20 MAP3K3 MAP3K4 MAP3K6 MAP7 MAP7D1 MAPK6 MATR3 MBP MCPH1
MDC1 MELK MFN2 MICAL2 MIDEAS MKI67 MORF4L1 MPRIP MRE11 MS4A1 MTDH MTF1 MTMR10 MYBBP1A MYBL2 MYBPC1 MYBPC2 MYCBP2 MYCT1 MYH1 MYLK MYO18A MYO1G MYO9B MYOM2
MYOT NACA NAV1 NCAPD3 NCF1 NCOR1 NCSTN NDRG2 NEB NEBL NEDD1 NEDD4 NEDD4L NEK1 NFKB2 NHSL2 NHSL3 NKAP NKD2 NKTR NLRP3 NOS3 NOXO1 NR3C1 NRF1
NSMCE4A NUAK1 NUCLEOLIN NUMA1 NUP133 NUP93 NXF1 OBSCN OSBPL10 OTUD7B P3H3 PABIR2 PACSIN2 PAG1 PAK1 PAK2 PAK3 PALD1 PALM2AKAP2 PALMD PAQR3 PARD3 PARP14 PBRM1 PDE3A
PDE4B PDE7A PDE8A PDE8B PDLIM5 PEAK1 PELI1 PFKFB2 PFKP PFN1 PHF3 PHIP PHKA1 PHKA2 PHLDB1 PIGB PIK3C2A PKD2L1 PKM PKP1 PLCG2 PLD2 PLEC PLEK PLEKHA2
PLEKHG3 PLIN5 PLK4 PLN POU3F2 PPARGC1A PPBP PPHLN1 PPIP5K1 PPIP5K2 PPL PPM1K PPP1CA PPP1R12B PPP1R3G PRC1 PRDX5 PREX1 PRKCA PRKCH PRKCQ PRKD1 PRKD2 PRKD3 PRM1
PRMT5 PRPF8 PRRG4 PRXL2B PSMA1 PSMD11 PTGER4 PTGFRN PTPN12 PTPN14 PTPN3 PTPN9 PTPRZ1 PTS PYGM QTRT2 R3HDM1 RAB10 RAB11A RAB11B RAB11FIP5 RAB18 RAB1A RAB1B RAB25
RAB3IL1 RAB42 RABGAP1 RABL3 RACK1 RALGAPA2 RALGAPB RALY RAN RANBP2 RAP1GAP2 RAPGEF2 RAPGEF3 RAPH1 RASGRP2 RASIP1 RASSF1 RBAK RBBP6 REEP3 REEP4 REPIN1 REPS1 REPS2 RGS18
RHBDF1 RHBDF2 RHPN2 RIC1 RICTOR RIMOC1 RIMS2 RIN2 RIOK2 RNF126 RNF181 RNF19A ROBO4 RPL13A RPL18A RPL19 RPL27A RPL28 RPS11 RPS18 RPS6KA1 RPS6KA2 RPS6KA3 RPS6KA4 RPS7
RRM1 RUNDC3A RUNX2 RUNX3 S1PR4 SACK1B SACK1H SAFB2 SAMM50 SARNP SASH1 SAV1 SBDS SCAPER SCN11A SEC11C SELENON SENP3 SERPINB9 SETD1A SETD2 SETMAR SF3B1 SF3B2 SGO1
SGO2 SGTA SGTB SH2D3C SH2D4B SH3BP2 SH3RF1 SH3RF3 SHANK3 SHTN1 SLA2 SLC12A3 SLC12A5 SLC12A7 SLC14A2 SLC16A10 SLC18B1 SLC20A1 SLC20A2 SLC24A3 SLC4A1AP SLC5A3 SLC6A4 SLC7A6OS SLC9A1
SLFN11 SLK SLX9 SMAD1 SMAD2 SMAD3 SMAD4 SMARCAL1 SMC1A SMPD3 SNAI1 SNAI2 SNAPIN SNRK SNX16 SON SORBS3 SP1 SPAG5 SPAG9 SPANXN2 SPATA18 SPATS2 SPEN SRF
SRGAP2 SRL SRRM2 SRSF1 SRSF2 SRSF3 SRSF4 SRSF5 SRSF8 STAMBP STAT1 STIM2 STK10 STOM STRBP STX1A STX1B STX7 STX8 STXBP4 STXBP5 STXBP5L STXBP6 SUPT16H SVIL
SYNE2 SYNE4 SYNJ2BP SYNJ2BP-COX16 SYNM SYT6 TACC1 TAOK1 TAOK2 TARDBP TBC1D13 TBC1D4 TBCB TCF20 TERF1 TERF2IP TFIP11 TGFBR1 THAP4 TICRR TJP1 TJP2 TJP3 TKT TMEM131L
TMEM134 TMEM35A TMEM63C TNNI3 TNNT3 TNS1 TOPORS TOR4A TP53 TP53BP1 TPI1 TRA2B TRAF7 TREML1 TRIM27 TRIM28 TROAP TRPM7 TRPV4 TSC2 TSLIG3A TTBK2 TTN TUBA1B TUBA1C
TUBA4A TUBA4B TUBA8 TUFM TVP23B TXNDC9 TYW1 U2SURP UBAP2L UBE3A UBE4B UBR2 UBR5 UFD1 UGDH UIMC1 UNC13B UNC5B UNG USH1C USP13 VANGL1 VEPH1 VPS51 WDR1
WDR13 WDR44 WDR62 WEE1 WNK1 WNK2 WNK3 XIRP2 XPR1 XRCC5 XRCC6 YAP1 YEATS2 YES1 ZAP70 ZBTB10 ZBTB11 ZBTB24 ZBTB43 ZBTB48 ZC3H13 ZC3HAV1 ZEB1 ZEB2 ZFHX2
ZFHX3 ZFHX4 ZFP1 ZFP62 ZFYVE28 ZNF143 ZNF182 ZNF264 ZNF282 ZNF296 ZNF304 ZNF322 ZNF324 ZNF324B ZNF354A ZNF354B ZNF358 ZNF384 ZNF391 ZNF395 ZNF516 ZNF574 ZNF587 ZNF618 ZNF624
ZNF629 ZNF675 ZNF691 ZNF77 ZNF771 ZNF787 ZNF805 ZNF846 ZRANB2
